GO term: DNA replication proofreading
Species: Arabidopsis thaliana
Database: Gene Ontology annotations
Description: Correction of replication errors by DNA polymerase using a 3'-5' exonuclease activity.
Identifier: GO:0045004
Parent terms: is a DNA repair; is a DNA-templated DNA replication maintenance of fidelity
Aspect: biological process
Evidence codes: IBA biological aspect of ancestor

Genes annotated directly (3):
- AT5G63960 (DNA polymerase delta subunit 1): involved in, IBA
- TIL1 (DNA polymerase epsilon catalytic subunit): involved in, IBA
- TIL2 (DNA polymerase epsilon catalytic subunit): involved in, IBA
